# Chromatin modifying enzymes

Organism: Homo sapiens
Source: Harmonizome dataset Reactome Pathways 2014
Set type: pathway

Genes (208):
CHD3, USP22, KDM7A, BRMS1, ARID1B, H2AX, TADA2A, H2AC7, JADE2, H2AC25, HDAC8, GPS2, JAK2, KDM4A, KMT2B, ELP4, KDM6B, SAP18, H2BC21, PRMT7, JADE1, GATAD2A, SMARCD2, NCOR2, TAF5L,
SETDB1, H2BC4, ING5, MCRS1, ATXN7L3, EPC1, H2AC1, DNMT3A, TAF6L, KDM1A, H2AC11, MBIP, HMG20B, SMARCA4, MBD3, MORF4L1, H2BC15, RCOR1, H2AC4, ARID5B, ACTL6B, H2BC18, H2AB1, H2AC21, MTA3,
HAT1, HDAC1, SETD1A, DMAP1, WDR5, ELP2, ELP3, KDM6A, MORF4L2, KDM4D, H2AC6, SMARCE1, H4C1, H3C15, SMYD3, ELP5, OGT, SUV39H2, BRPF1, H3C1, ARID4B, TADA2B, PRMT5, TADA3, SAP30,
TAF9, KAT6B, BRD1, KANSL1, SUPT3H, TAF12, TBL1X, TADA1, ELP6, BRPF3, EP400, YEATS2, PHF21A, H2AZ1, ING4, SMARCD3, CLOCK, KDM1B, KAT8, RUVBL2, H2AC12, SGF29, ARID1A, MSL3, SAP130,
KAT2A, GATAD2B, H2BC12, SMARCC2, RBBP7, RBBP4, JADE3, KAT5, KAT2B, TBL1XR1, H2BC14, EHMT1, PRDM8, H2AC20, PHF20, YEATS4, MRGBP, SMYD2, PRMT1, PHF2, KANSL3, KDM5A, SMARCA2, REST, ASH2L,
KDM4C, ENY2, NSD1, TRRAP, KDM2A, H2AC14, ELP1, CREBBP, ARID4A, RUVBL1, H2AC18, KDM5B, SUPT20H, NSD2, KMT2D, ACTB, ACTL6A, H2BC5, ATF7IP, HDAC10, SUV39H1, WDR77, MSL1, TAF10, MTA2,
H2BC9, KAT14, KDM5C, MTA1, KDM5D, MEAF6, SETD7, PHF8, CDK4, PRMT6, SUPT7L, PRDM9, ZZZ3, BRD8, HDAC3, H2BC3, ARID2, ATXN7, KMT2A, SETDB2, H2BC11, NCOR1, CCND1, H2BC26, KAT6A,
SMARCD1, ING3, PBRM1, KDM3A, CARM1, H2BC13, H2BC1, KAT7, KANSL2, RBBP5, EP300, NSD3, EHMT2, CHD4, ATF2, HCFC1, SETD1B, HDAC2, SUDS3, MSL2, H2BC17, SETD2, VPS72, KMT2C, DR1,
SMARCB1, KDM2B, KDM3B, COPRS, SAP30L, SMARCC1, KDM4B, KMT2E

Link: http://www.reactome.org/PathwayBrowser/#/R-HSA-3247509
